Phase 3 - rapid repolarisation
Homo sapiens, miEAA, miRPathDB Reactome mature

microRNAs (1):
- hsa-miR-133a-3p
